# pharyngeal muscle cell

Organism: Drosophila melanogaster
Source: FlyBase phenotype annotations (phenotypic class, or the anatomical structure affected)

Any muscle cell (FBbt:00005074) that is part of some pharyngeal muscle (FBbt:00058318).

Genes whose perturbation gives this phenotype (3):
- lmd (lame duck): lmd<A388> PMID:11782407
- Mef2 (Myocyte enhancer factor 2): Mef2<22-21> PMID:10525355
- retn (retained): retn<2> (germline clone) PMID:10477301; retn<1> (germline clone) PMID:10477301

Further genes annotated to more specific terms (5):
Arp3, Hem, mbc, sns, Vrp1

Identifier: FBbt:00000487
Parent terms: is a larval somatic muscle cell; part of pharyngeal muscle
Child terms with annotated genes: dorsal pharyngeal muscle cell (5)
